Organism: Saccharomyces cerevisiae S288C
Source: Gene Ontology annotations
Aspect: molecular function
Evidence codes: IEA electronic annotation

Genes annotated directly (2):
- NPP1: enables, IEA
- NPP2: enables, IEA

GO term: phosphodiesterase I activity
Catalysis of the sequential hydrolytic removal of 5'-nucleotides from the 3'-hydroxy termini of 3'-hydroxy-terminated oligonucleotides.
Identifier: GO:0004528
Parent terms: is a exonuclease activity; is a phosphoric diester hydrolase activity
